Set: cholesterol embolism
Species: Homo sapiens
Database: Harmonizome dataset GWASdb SNP-Disease Associations
Description: A vascular disease that is characterized by blood vessel obstruction resulting from the release of cholesterol from the inside of blood vessels along the bloodstream. (Human Disease Ontology, DOID_1461)
Link: http://jjwanglab.org/gwasdb/gwasdb2/gwasdb2/go_trait/DOID:1461
Set type: disease
Association: gene-disease associations by manual GWAS curation
Measurement: genetic association by data aggregation from genome-wide association and other genetic association studies

Genes (144):
- CETP (cholesteryl ester transfer protein)
- ABCA1 (ATP binding cassette subfamily A member 1)
- PSKH1 (protein serine kinase H1)
- LOC157273 (uncharacterized LOC157273)
- GALNT2 (polypeptide N-acetylgalactosaminyltransferase 2)
- HECTD4 (HECT domain E3 ubiquitin protein ligase 4)
- HNF4A (hepatocyte nuclear factor 4 alpha)
- LIPC (lipase C, hepatic type)
- APOB (apolipoprotein B)
- F2 (coagulation factor II, thrombin)
- FADS1 (fatty acid desaturase 1)
- LPL (lipoprotein lipase)
- APOC1 (apolipoprotein C1)
- TTC39B (tetratricopeptide repeat domain 39B)
- CMIP (c-Maf inducing protein)
- PABPC4 (poly(A) binding protein cytoplasmic 4)
- UBE2L3 (ubiquitin conjugating enzyme E2 L3)
- STARD3 (StAR related lipid transfer domain containing 3)
- TRPS1 (transcriptional repressor GATA binding 1)
- DOCK6 (dedicator of cytokinesis 6)
- NUTF2 (nuclear transport factor 2)
- SLC39A8 (solute carrier family 39 member 8)
- MMAB (metabolism of cobalamin associated B)
- CELSR2 (cadherin EGF LAG seven-pass G-type receptor 2)
- FPR3 (formyl peptide receptor 3)
- TBL2 (transducin beta like 2)
- ABCA8 (ATP binding cassette subfamily A member 8)
- FAM13A (family with sequence similarity 13 member A)
- DAGLB (diacylglycerol lipase beta)
- RBM5 (RNA binding motif protein 5)
- SNX13 (sorting nexin 13)
- PGS1 (phosphatidylglycerophosphate synthase 1)
- NECTIN2 (nectin cell adhesion molecule 2)
- STAB1 (stabilin 1)
- KCTD10 (potassium channel tetramerization domain containing 10)
- MARCHF8 (membrane associated ring-CH-type finger 8)
- ZNF664 (zinc finger protein 664)
- ARL15 (ARF like GTPase 15)
- CPS1 (carbamoyl-phosphate synthase 1)
- ANGPTL8 (angiopoietin like 8)
- PCIF1 (phosphorylated CTD interacting factor 1)
- SETD2 (SET domain containing 2, histone lysine methyltransferase)
- DNAJC13 (DnaJ heat shock protein family (Hsp40) member C13)
- FTO (FTO alpha-ketoglutarate dependent dioxygenase)
- C1orf220 (chromosome 1 putative open reading frame 220)
- SBNO1 (strawberry notch homolog 1)
- GSK3B (glycogen synthase kinase 3 beta)
- ANGPTL4 (angiopoietin like 4)
- METTL25B (methyltransferase like 25B)
- DPEP3 (dipeptidase 3)
- PCNX3 (pecanex 3)
- NR1H3 (nuclear receptor subfamily 1 group H member 3)
- ATG7 (autophagy related 7)
- LOC100507053 (uncharacterized LOC100507053)
- DPEP2 (dipeptidase 2)
- GFOD2 (Gfo/Idh/MocA-like oxidoreductase domain containing 2)
- POU2F3 (POU class 2 homeobox 3)
- TOMM40 (translocase of outer mitochondrial membrane 40)
- GABBR2 (gamma-aminobutyric acid type B receptor subunit 2)
- BTBD1 (BTB domain containing 1)
- WDR81 (WD repeat domain 81)
- PDE10A (phosphodiesterase 10A)
- ZNF236 (zinc finger protein 236)
- MYO1H (myosin IH)
- FADS2 (fatty acid desaturase 2)
- TCF7L2 (transcription factor 7 like 2)
- KIF26B (kinesin family member 26B)
- FHOD3 (formin homology 2 domain containing 3)
- OAS3 (2'-5'-oligoadenylate synthetase 3)
- SH3RF1 (SH3 domain containing ring finger 1)
- SHLD1 (shieldin complex subunit 1)
- FAH (fumarylacetoacetate hydrolase)
- HERPUD1 (homocysteine inducible ER protein with ubiquitin like domain 1)
- PEBP4 (phosphatidylethanolamine binding protein 4)
- COL27A1 (collagen type XXVII alpha 1 chain)
- CNTN4 (contactin 4)
- CSMD1 (CUB and Sushi multiple domains 1)
- FBXL17 (F-box and leucine rich repeat protein 17)
- TRAPPC8 (trafficking protein particle complex subunit 8)
- TRPM3 (transient receptor potential cation channel subfamily M member 3)
- PCSK7 (proprotein convertase subtilisin/kexin type 7)
- SCN3B (sodium voltage-gated channel beta subunit 3)
- NEGR1 (neuronal growth regulator 1)
- TMEM120B (transmembrane protein 120B)
- INVS (inversin)
- ERBB4 (erb-b2 receptor tyrosine kinase 4)
- TMEM106B (transmembrane protein 106B)
- CLCN3 (Cl-/H+ antiporter 3)
- LDLR (low density lipoprotein receptor)
- NINL (ninein like)
- SLIT2 (slit guidance ligand 2)
- DUOX1 (dual oxidase 1)
- AUNIP (aurora kinase A and ninein interacting protein)
- POU1F1 (POU class 1 homeobox 1)
- ZNF57 (zinc finger protein 57)
- CERS6 (ceramide synthase 6)
- LRFN5 (leucine rich repeat and fibronectin type III domain containing 5)
- DLG2 (discs large MAGUK scaffold protein 2)
- NPAS3 (neuronal PAS domain protein 3)
- PCSK2 (proprotein convertase subtilisin/kexin type 2)
- CCDC190 (coiled-coil domain containing 190)
- MSRA (methionine sulfoxide reductase A)
- MTFR1L (mitochondrial fission regulator 1 like)
- ID4 (inhibitor of DNA binding 4)
- TEX10 (testis expressed 10)
- RMDN2 (regulator of microtubule dynamics 2)
- ECT2L (epithelial cell transforming 2 like)
- PTPRN2 (protein tyrosine phosphatase receptor type N2)
- PABPC1L (poly(A) binding protein cytoplasmic 1 like)
- MECOM (MDS1 and EVI1 complex locus)
- LOXL2 (lysyl oxidase like 2)
- PLB1 (phospholipase B1)
- RAB3C (RAB3C, member RAS oncogene family)
- SRGAP1 (SLIT-ROBO Rho GTPase activating protein 1)
- CA12 (carbonic anhydrase 12)
- PTPRD (protein tyrosine phosphatase receptor type D)
- EXOC6 (exocyst complex component 6)
- PCDH9 (protocadherin 9)
- ASIC2 (acid sensing ion channel subunit 2)
- TENM2 (teneurin transmembrane protein 2)
- MFHAS1 (multifunctional ROCO family signaling regulator 1)
- PLCB4 (phospholipase C beta 4)
- SORCS3 (sortilin related VPS10 domain containing receptor 3)
- RASGRP4 (RAS guanyl releasing protein 4)
- ALK (ALK receptor tyrosine kinase)
- COL19A1 (collagen type XIX alpha 1 chain)
- GINS1 (GINS complex subunit 1)
- LSAMP (limbic system associated membrane protein)
- ERP44 (endoplasmic reticulum protein 44)
- KIRREL3 (kirre like nephrin family adhesion molecule 3)
- HPCAL1 (hippocalcin like 1)
- ARHGAP25 (Rho GTPase activating protein 25)
- SLC9A9 (solute carrier family 9 member A9)
- HTT (huntingtin)
- CSMD3 (CUB and Sushi multiple domains 3)
- TRIB1 (tribbles pseudokinase 1)
- NUP93 (nucleoporin 93)
- CTNNA2 (catenin alpha 2)
- SIK3 (SIK family kinase 3)
- GARRE1 (granule associated Rac and RHOG effector 1)
- EGFR (epidermal growth factor receptor)
- GPR139 (G protein-coupled receptor 139)
- IPO8 (importin 8)
- HHAT (hedgehog acyltransferase)
